Stromal cell, Prostate
Mus musculus, CellMarker 2.0

Cell Ontology: CL:0000499
Papers: Isolation and functional characterization of murine prostate stem cells. Proceedings of the National Academy of Sciences of the United States of America 2006 (PMID 17185413)
Tissue: Prostate
Condition: normal

Marker genes (1):
- Cd34 (CD34 antigen): experiment (PMID 17185413)
